Organism: Homo sapiens
Source: Harmonizome dataset PFOCR Pathway Figure Associations 2023
Set type: pathway

Genes (9):
BTK, FYN, GAB2, GRB2, IL3, LYN, SRC, SYK, TYK2

Set: PMC2727709__F1
Multiple previously established signaling cascades in activated mast cells with quantitative proteomic data from MCP5 cells represented as heatmap bars beside individual proteins (Pathway Figure Optical Character Recognition, )
Study: PMC2727709
Link: https://pfocr.wikipathways.org/figures/PMC2727709__F1.html
